# fras1

Organism: Homo sapiens
Source: Harmonizome dataset GeneRIF Biological Term Annotations
Set type: biological term
Association: gene-biological term associations from literature-supported statements describing functions of genes
Measurement: association by literature curation

Fraser extracellular matrix complex subunit 1. This gene encodes an extracellular matrix protein that appears to function in the regulation of epidermal-basement membrane adhesion and organogenesis during development. Mutations in this gene cause Fraser syndrome, a multisystem malformation that can include craniofacial, urogenital and respiratory system abnormalities. Alternative splicing results in multiple transcript variants. [provided by RefSeq, Oct 2009] (NCBI Entrez Gene Database, 80144)

Genes (7):
FRAS1, FREM1, FREM2, GREM1, GRIP1, ITGA8, STRA6
